# Posterior reversible encephalopathy syndrome

Organism: Homo sapiens
Source: DisGeNET, all sources
Class: Disease or Syndrome

Score 0.3 or more (1):
TGFB1

Score below 0.1, mostly text-mined (15):
ALB, CABIN1, SLC2A9, CRP, SLC2A6, SLC22A12, AQP4, AVP, CSF2, FLT3, IL10, LAMC2, VEGFA, SMUG1, SLC26A5

UMLS: C3160858
